Motor Neuron Disease
Homo sapiens, Harmonizome dataset CTD Gene-Disease Associations

A neurodegenerative disease that is located_in the motor neurones. (Human Disease Ontology, DOID_231)

Link: http://ctdbase.org/detail.go?type=disease&acc=MESH:D016472
Set type: disease
Association: gene-disease associations by manual literature curation
Measurement: association by literature curation

Genes (139):
PRDX3, PNPLA6, VIM, SOD1, CAT, SOD2, IFNG, CDKN1A, MAPK1, IL6, TGFB1, FAS, HMOX1, BAX, TNF, DDIT3, GSR, BCL2L1, IL1B, GADD45A, F2, GSTM1, TP53, ACO2, GCLC,
HSPA8, EGR1, NOS2, JUN, KCNA5, NAMPT, DUSP1, FLT1, MMP2, AKT1, BNIP3, MYC, BIRC2, RRM2, MAPK3, GPX1, GPX3, RELA, VDR, LEP, SELE, NELFA, NFE2L2, BTG2, CD14,
NR3C1, UCP2, CASP8, CTSD, NQO1, PRKCD, ABCC2, CP, CASP1, CYCS, SLCO4C1, APP, MT2A, HSPD1, BIRC3, VEGFA, MKI67, GSTO1, IGF1, TOP2A, SULT1A1, MT-CO1, TLR4, BCL2, AGT,
GHR, EPAS1, ALDH1A1, ACHE, TNFSF10, HSPB1, CXCL10, CASP3, FOS, CCNE1, NFKB1, FKBP5, PRL, CXCL8, BMP4, AVP, S100A9, FN1, GSTP1, NFATC3, FNBP1, ABCC1, S100A8, PDHB, CCNG1,
CTNNB1, INHA, CXCL2, MMP9, MGST1, CNR1, SORT1, MDK, TUBA4A, P4HA1, GRB2, VCAM1, ACTB, TIMP2, SQSTM1, RPS6KB1, AIFM1, CXCL12, SERPINE1, CCND1, FMO3, NFAT5, GFAP, ARHGDIA, PARP1,
COL6A3, IL1A, COX4I1, ATF5, NOS1, IL2, NR4A1, MT1A, EDN1, PTGS2, LPIN1, MYH6, MTOR, TNFRSF1A
